hypericin CTD 00000183
Homo sapiens, Enrichr library DSigDB

Set type: genes related to a drug: targets, kinase assay hits, perturbation signatures and literature links
Resource: http://tanlab.ucdenver.edu/DSigDB/DSigDBv1.0/

Genes (21):
ABCB1, ALB, ALOX15B, BLM, CYP1A1, CYP3A4, EHMT2, EZH2, GNAI1, GSTA1, GSTP1, HPGD, KAT2A, MAPT, POLK, RECQL, RGS12, RNASEH1, TDP1, THRB, TOP2A
